# translation initiation factor activity (GO:0003743)

Organism: Mus musculus
Source: miEAA, GO Annotations indirect mature

microRNAs (61):
mmu-miR-21a-5p mmu-miR-1187 mmu-miR-466i-3p mmu-miR-291a-3p mmu-miR-324-3p mmu-miR-741-3p mmu-miR-297a-5p mmu-miR-329-3p mmu-miR-344e-3p mmu-miR-344d-3p mmu-miR-340-5p mmu-miR-150-5p mmu-miR-297c-5p mmu-miR-3084-3p mmu-miR-24-3p mmu-miR-7a-5p mmu-miR-362-5p mmu-let-7b-5p mmu-miR-302b-3p mmu-miR-302d-3p mmu-miR-3089-5p mmu-miR-295-3p mmu-miR-7b-5p mmu-miR-105 mmu-miR-467f
mmu-miR-30e-5p mmu-miR-669b-5p mmu-miR-466q mmu-miR-669f-3p mmu-miR-709 mmu-miR-331-5p mmu-miR-3106-5p mmu-miR-302a-3p mmu-miR-425-5p mmu-miR-5101 mmu-miR-466m-3p mmu-miR-466e-5p mmu-miR-26a-5p mmu-miR-466o-3p mmu-miR-206-3p mmu-miR-136-5p mmu-miR-19b-3p mmu-miR-5127 mmu-miR-363-5p mmu-miR-294-3p mmu-miR-466f-3p mmu-miR-196b-5p mmu-miR-9-5p mmu-miR-3092-3p mmu-miR-669c-3p
mmu-miR-362-3p mmu-miR-466a-5p mmu-miR-1195 mmu-miR-546 mmu-miR-196a-5p mmu-miR-466p-5p mmu-miR-532-3p mmu-miR-297b-5p mmu-miR-541-5p mmu-miR-1839-5p mmu-miR-410-3p
